Transcription factor: Zscan12 (zinc finger and SCAN domain containing 12)
Species: Mus musculus
Database: DoRothEA, low-confidence levels D and E
Confidence scale: A (highest, curated) to E (lowest, predicted from motifs or co-expression)

Confidence E, positive mode of regulation (173):
Aasdh, Acvr2a, Adnp, Airim, Akap10, Alg10, Alkbh8, Ap4e1, Appbp2, Arid4a, Asb7, Aste1, AW549877, Bbs10, Bicral, Ccdc112, Cdk13, Cep120, Cep295, Chchd2l2, Chd6, Chd8, Chd9, Coil, Crnkl1,
Cul5, Dbr1, Dcaf17, Ddx6, Dnajb14, Edrf1, Elmod2, Epc1, Epm2aip1, Ercc4, Esco1, Etaa1, Fbxo38, Frs2, Gigyf2, Gnpda2, Gopc, Gorab, Gosr1, Gpatch8, Gtf3c4, Helq, Hmg20a, Hps3, Ift70a1,
Ift70a2, Ift70b, Ireb2, Kat7, Kctd18, Kdm3b, Klhl20, Krit1, Lats1, Maml3, Map10, Mblac2, Mcm9, Med23, Mettl14, Mga, Miga1, Mlh3, Msantd4, Msl2, Mterf1a, Mterf1b, Mtx3, Nkapd1, Npat,
Nsun3, Nup107, Nup160, Obi1, Orc5, Palb2, Pdik1l, Pggt1b, Poc5, Ptpn4, Pum2, Rae1, Rbak, Rbsn, Rest, Rfc1, Rfwd3, Rmi1, Rpap2, Rsbn1, Rsbn1l, Rufy2, Saal1, Sacm1l, Sass6,
Scyl3, Sec22a, Senp1, Setdb1, Slc39a10, Socs6, Spg11, Tasor, Tbp, Tdp2, Tfam, Thumpd1, Tirap, Tmem161b, Tmem209, Togaram1, Trafd1, Trappc11, Trim23, Trip4, Trub1, Tyw5, U2surp, Ube3a, Vcpip1,
Virma, Wdr35, Xpo7, Zbtb24, Zbtb26, Zbtb39, Zbtb41, Zbtb6, Zbtb8a, Zdhhc6, Zfp112, Zfp180, Zfp260, Zfp30, Zfp317, Zfp322a, Zfp37, Zfp383, Zfp397, Zfp426, Zfp458, Zfp459, Zfp507, Zfp606, Zfp623,
Zfp644, Zfp69, Zfp7, Zfp712, Zfp729a, Zfp729b, Zfp748, Zfp759, Zfp78, Zfp82, Zfp872, Zfp94, Zfy1, Zfy2, Zik1, Zkscan3, Zkscan4, Zkscan5, Zkscan8, Zmym1, Zscan25, Zscan29, Zzz3
